Gene list: abnormality of the retina
Species: Homo sapiens
Database: Harmonizome dataset HPO Gene-Disease Associations
Description: An abnormality of the retina. (Human Phenotype Ontology, HP_0000479)
Link: http://compbio.charite.de/hpoweb/showterm?id=HP:0000479
Set type: phenotype
Association: gene-phenotype associations by mapping disease genes to disease phenotypes
Measurement: association by data aggregation

Genes (530):
ABCA4, ABCC6, ABCD3, ABHD12, ACO2, ACOX1, ACTA2, ACTB, ACTG1, ACVRL1, ADAM9, ADAMTSL4, ADGRV1, AGK, AGXT, AHI1, AIPL1, AKT1, ALDH1A3, ALDH3A2, ALG3, ALMS1, AMACR, ANK1, APC,
APOB, APOC2, APOE, ARL2BP, ARL6, ASAH1, ASPA, ASXL1, ATOH7, ATP1A2, ATP1A3, ATP6V0A2, ATXN2, ATXN7, B3GALNT2, B3GLCT, B3GNT1, B9D1, B9D2, BAZ1B, BBIP1, BBS1, BBS10, BBS12, BBS2,
BBS4, BBS5, BBS7, BBS9, BCOR, BCS1L, BEST1, BLOC1S6, BMP4, BTD, C12orf57, C1QTNF5, C4A, CA4, CABP4, CACNA1A, CACNA1F, CACNA2D4, CAPN5, CASK, CAV1, CBS, CC2D2A, CCDC22, CCNQ,
CDH23, CDH3, CDHR1, CDK4, CDKN2A, CDKN2B, CDKN2D, CEP164, CEP290, CEP41, CERKL, CFAP418, CHD7, CHEK2, CHM, CHN1, CHST14, CIB2, CISD2, CLCN2, CLCNKB, CLDN19, CLIP2, CLN3, CLN5,
CLN6, CLRN1, CNGA1, CNGB1, CNGB3, CNNM4, COA5, COL11A1, COL18A1, COL1A1, COL2A1, COL4A1, COL5A1, COL5A2, COL9A1, COL9A2, COL9A3, COQ2, COX10, COX14, COX15, COX20, COX6B1, COX7B, CP,
CRB1, CREBBP, CRPPA, CRX, CRYAB, CRYBA4, CSPP1, CST3, CTC1, CTLA4, CTNNB1, CTNS, CTSA, CTSD, CYP4V2, DHDDS, DNM2, DPM1, DUX4, DYNC2H1, DYNC2I1, DYNC2I2, EDN3, EDNRB, EFEMP1,
ELN, ELOVL4, ELP4, ENG, EPG5, ERCC1, ERCC2, ERCC3, ERCC5, ERCC6, ERCC8, ETHE1, EXOSC3, EYS, FAM111A, FAM161A, FASTKD2, FBLN5, FBN1, FGF23, FGF3, FIG4, FKRP, FKTN, FLCN,
FLII, FLNB, FLVCR1, FOXRED1, FRG1, FSCN2, FZD4, G6PC1, GALNT3, GATA3, GCDH, GDF2, GDF3, GDF6, GGCX, GLB1, GNAQ, GNAT2, GNPTAB, GPIHBP1, GPR143, GRN, GSS, GTF2I, GTF2IRD1,
GUCA1A, GUCA1B, GUCY2D, HADHA, HADHB, HARS1, HBB, HCCS, HEXA, HEXB, HGSNAT, HHAT, HLA-B, HLA-DPB1, HMX1, HSD11B2, HSD17B10, HSD17B4, IDH3B, IDS, IDUA, IFT122, IFT140, IFT172, IFT27,
IFT80, IGFBP7, IKBKG, IL10, IL12B, IL12RB2, IL23R, IMPDH1, IMPG1, IMPG2, INPP5E, INVS, IQCB1, JAG1, KCNJ13, KDM6A, KIF11, KIF1B, KIF7, KIZ, KL, KLHL7, KLLN, KMT2D, KRIT1,
KRT71, KRT74, LAMA1, LARGE1, LCA5, LETM1, LIMK1, LIPH, LPAR6, LPL, LRAT, LRP2, LRP5, LYST, LZTFL1, MAK, MAN2B1, MBTPS2, MC1R, MCOLN1, MEFV, MERTK, MFRP, MFSD8, MITF,
MKKS, MKS1, MLX, MMACHC, MT-ATP8, MT-CO1, MT-CO2, MT-CO3, MT-CYB, MT-ND1, MT-ND2, MT-ND4, MT-ND5, MT-ND6, MT-TE, MT-TF, MT-TH, MT-TK, MT-TL1, MT-TQ, MT-TS1, MT-TS2, MT-TW, MTTP, MVK,
MYD88, MYO5A, MYO7A, NAA10, NDP, NDUFA10, NDUFA12, NDUFA2, NDUFA9, NDUFAF2, NDUFAF6, NDUFS3, NDUFS4, NDUFS7, NDUFS8, NEK2, NELFA, NEU1, NF2, NHS, NMNAT1, NOD2, NOTCH3, NPHP1, NPHP3,
NPHP4, NR2E3, NRL, NSD2, OAT, OCA2, OCRL, OFD1, OPN1LW, OPN1MW, OPN1SW, OTX2, P3H2, PANK2, PAX2, PAX6, PCARE, PCDH15, PCYT1A, PDE6A, PDE6B, PDE6C, PDE6D, PDE6G, PDE6H,
PDZD7, PEPD, PET100, PEX1, PEX10, PEX11B, PEX12, PEX13, PEX14, PEX16, PEX19, PEX2, PEX26, PEX3, PEX5, PEX6, PEX7, PGK1, PHYH, PIEZO2, PIGL, PIK3CA, PITPNM3, PLOD1, PMM2,
PNPLA6, POC1B, POMGNT1, POMGNT2, POMK, POMT1, POMT2, PORCN, POT1, PPT1, PRCD, PRDM5, PROM1, PROS1, PRPF3, PRPF31, PRPF4, PRPF6, PRPF8, PRPH2, PRRT2, PRTN3, PTEN, PTPN22, RAB18,
RAB28, RAB3GAP1, RAB3GAP2, RAI1, RAX2, RB1, RBP3, RBP4, RD3, RDH12, RDH5, RET, RFC2, RGR, RHO, RIMS1, RLBP1, RMRP, RNF216, ROM1, RP1, RP2, RP9, RPE65, RPGR,
RPGRIP1, RPGRIP1L, RPS6KA3, RRM2B, RS1, RXYLT1, SACS, SAG, SALL1, SALL4, SAT1, SCN1A, SDCCAG8, SDHA, SDHB, SDHC, SDHD, SEMA3E, SEMA4A, SH3BP2, SIX6, SLC12A6, SLC19A2, SLC25A15, SLC25A4,
SLC35A2, SLC37A4, SLC38A8, SLC45A2, SLC52A2, SLC52A3, SLC7A14, SMAD4, SMCHD1, SMPD1, SNRNP200, SOX10, SPATA7, SPG11, STAT4, STUB1, SUCLA2, SUMF1, SURF1, TACO1, TBC1D20, TBL2, TBX22, TCTN2, TEAD1,
TERC, TERT, TFAP2A, TIMM8A, TIMP3, TINF2, TLR4, TMCO1, TMEM114, TMEM138, TMEM216, TMEM231, TMEM237, TMEM67, TMEM98, TNFRSF11B, TOPORS, TP53, TPP1, TREX1, TRIM32, TRIM37, TRPM1, TSC1, TSC2,
TSPAN12, TTC21B, TTC8, TTPA, TUB, TUBB, TUBGCP6, TULP1, TYR, UNC119, USH1C, USH1G, USH2A, VCAN, VHL, VPS13B, VSX1, VSX2, WASHC5, WDPCP, WDR19, WFS1, WHRN, WRN, WWOX,
YAP1, ZFYVE26, ZNF423, ZNF469, ZNF513
